Organism: Homo sapiens
Source: miEAA, NPInter mature

microRNAs (15):
hsa-miR-1248, hsa-miR-1283, hsa-miR-129-2-3p, hsa-miR-132-3p, hsa-miR-1910-5p, hsa-miR-212-3p, hsa-miR-30a-3p, hsa-miR-30b-3p, hsa-miR-30c-1-3p, hsa-miR-30d-3p, hsa-miR-30e-3p, hsa-miR-335-3p, hsa-miR-380-3p, hsa-miR-409-3p, hsa-miR-891b

microRNA set: MYOZ2
